# TG(20:3n6/18:2(9Z,12Z)/18:4(6Z,9Z,12Z,15Z))

Organism: Homo sapiens
Source: Harmonizome dataset HMDB Metabolites of Enzymes
Set type: metabolite
Association: protein-metabolite associations by manual literature curation
Measurement: association by literature curation

Genes (34):
PNLIPRP2 CD36 MOGAT1 DGAT1 PNPLA3 PNPLA4 APOE LIPE CEL APOB P4HB DGAT2 CPT1B APOC3 APOA4 MTTP LIPF LPL SLC27A1 CPT1A MGLL LIPC LIPG PNLIP MOGAT2
CETP APOA1 MOGAT3 PNLIPRP1 CES1 LIPA CPT2 PLB1 APOA5

Link: http://www.hmdb.ca/metabolites/HMDB53839
